GO term: mRNA modification
Species: Arabidopsis thaliana
Database: Gene Ontology annotations
Description: The covalent alteration of one or more nucleotides within an mRNA molecule to produce an mRNA molecule with a sequence that differs from that coded genetically.
Identifier: GO:0016556
Parent terms: is a RNA modification; is a mRNA metabolic process
Child terms with annotated genes: mitochondrial mRNA modification (47); chloroplast mRNA modification (4); mRNA pseudouridine synthesis (4)
Aspect: biological process
Evidence codes: IBA biological aspect of ancestor; IEA electronic annotation; IMP mutant phenotype

Genes annotated directly (5):
- CRR21 (Tetratricopeptide repeat (TPR)-like superfamily protein): acts upstream of or within, IMP PMID:17483454
- CRR22 (Pentatricopeptide repeat (PPR) superfamily protein): acts upstream of or within, IMP PMID:19182104 | involved in, IBA
- CRR28 (Tetratricopeptide repeat (TPR)-like superfamily protein): acts upstream of or within, IMP PMID:19182104 | involved in, IBA
- CRR4 (Pentatricopeptide repeat (PPR) superfamily protein): acts upstream of or within, IMP PMID:15662426 | involved in, IBA; IEA
- MTA (mRNAadenosine methylase): involved in, IBA

Genes annotated directly: involved in, IEA (4):
- FIP37 (FKBP12 interacting protein 37)
- AT1G33350 (Pentatricopeptide repeat (PPR) superfamily protein)
- AT2G39620 (Pentatricopeptide repeat (PPR) superfamily protein)
- SLO1 (SLOW GROWTH 1)

Further genes annotated to more specific terms (54):
- AT1G02150 (Tetratricopeptide repeat (TPR)-like superfamily protein)
- AT1G02370 (Tetratricopeptide repeat (TPR)-like superfamily protein)
- AT1G06710 (Tetratricopeptide repeat (TPR)-like superfamily protein)
- AT1G07590 (Tetratricopeptide repeat (TPR)-like superfamily protein)
- AT1G15480 (Tetratricopeptide repeat (TPR)-like superfamily protein)
- AT1G28000 (Pentatricopeptide repeat (PPR) superfamily protein)
- AT1G28020 (Tetratricopeptide repeat (TPR)-like superfamily protein)
- AT1G32580 (plastid developmental protein DAG)
- AT1G34160 (Tetratricopeptide repeat (TPR)-like superfamily protein)
- AT1G60770 (Tetratricopeptide repeat (TPR)-like superfamily protein)
- AT1G72530 (plastid developmental protein DAG)
- AT1G73530 (RNA-binding (RRM/RBD/RNP motifs) family protein)
- AT1G76120 (Pseudouridine synthase family protein)
- AT2G20710 (Tetratricopeptide repeat (TPR)-like superfamily protein)
- AT2G30320 (Pseudouridine synthase family protein)
- AT2G46050 (Pentatricopeptide repeat (PPR-like) superfamily protein)
- AT3G02330 (Pentatricopeptide repeat (PPR) superfamily protein)
- AT3G11350 (Pentatricopeptide repeat (PPR) superfamily protein)
- AT3G11380 (Pentatricopeptide repeat (PPR) superfamily protein)
- AT3G15590 (Tetratricopeptide repeat (TPR)-like superfamily protein)
- AT3G20930 (RNA-binding (RRM/RBD/RNP motifs) family protein)
- AT3G22150 (Tetratricopeptide repeat (TPR)-like superfamily protein)
- AT4G01990 (Tetratricopeptide repeat (TPR)-like superfamily protein)
- AT4G02820 (Pentatricopeptide repeat (PPR) superfamily protein)
- AT4G11690 (Pentatricopeptide repeat (PPR-like) superfamily protein)
- AT4G21705 (Tetratricopeptide repeat (TPR)-like superfamily protein)
- AT5G09450 (Tetratricopeptide repeat (TPR)-like superfamily protein)
- AT5G27460 (Tetratricopeptide repeat (TPR)-like superfamily protein)
- AT5G35400 (Pseudouridine synthase family protein)
- AT5G54580 (RNA-binding (RRM/RBD/RNP motifs) family protein)
- DYW1 (Pentatricopeptide repeat (PPR) superfamily protein)
- GR-RBP3 (glycine-rich RNA-binding protein 3)
- GR-RBP5 (glycine-rich RNA-binding protein 5)
- MEF18 (mitochondrial editing factor 18)
- MEF19 (mitochondrial editing factor 19)
- MEF20 (mitochondrial editing factor 20)
- MEF21 (mitochondrial editing factor 21)
- MEF22 (mitochondrial editing factor 22)
- MEF29 (Pentatricopeptide repeat (PPR) superfamily protein)
- MEF3 (Pentatricopeptide repeat (PPR) superfamily protein)
- MORF1 (multiple organellar RNA editing factor)
- MORF2
- MORF3 (plastid developmental protein DAG)
- MORF4 (high molecular weight subunit-like glutenin)
- MORF6 (plastid developmental protein DAG)
- NAP57 (homologue of NAP57)
- OTP87 (pentatricopeptide (PPR) repeat-containing protein)
- PPR596 (PENTATRICOPEPTIDE REPEAT 596)
- REME1 (Pentatricopeptide repeat (PPR) superfamily protein)
- RIP1 (cobalt ion binding protein)
- RPF1 (RNA processing FACTOR)
- SLG1 (Tetratricopeptide repeat (TPR)-like superfamily protein)
- SLO2 (Pentatricopeptide repeat (PPR) superfamily protein)
- VAR3 (zinc finger (Ran-binding) family protein)
